Organism: Xenopus tropicalis
Source: Gene Ontology annotations
Aspect: cellular component
Evidence codes: IBA biological aspect of ancestor; IEA electronic annotation

Genes annotated directly (1):
- epm2a (epilepsy, progressive myoclonus type 2A, Lafora disease (laforin)): located in, IEA

Genes annotated directly: is active in, IBA (4):
- sppl3 (signal peptide peptidase like 3)
- hm13 (histocompatibility (minor) 13)
- sppl2b (signal peptide peptidase like 2B)
- sppl2a (signal peptide peptidase like 2A)

GO term: cytoplasmic side of endoplasmic reticulum membrane
The leaflet of the endoplasmic reticulum membrane that faces the cytoplasm, including any protein embedded in, attached to, or peripherally associated with it.
Identifier: GO:0098554
Parent terms: is a cytoplasmic side of membrane; part of endoplasmic reticulum membrane
